nystagmus, congenital, autosomal recessive
Homo sapiens, GenCC gene-disease validity submissions

Identifier: MONDO:0009762

Genes (1):
- ROBO1 (roundabout guidance receptor 1): limited (autosomal recessive, PanelApp Australia)
